microRNA set: Syt6
Species: Mus musculus
Database: miEAA, miRTarBase mature

microRNAs (2):
- mmu-miR-149-5p
- mmu-miR-7b-5p
